Gene set: baicalein
Species: Homo sapiens
Database: Harmonizome dataset GeneRIF Biological Term Annotations
Description: A trihydroxyflavone with the hydroxy groups at positions C-5, -6 and -7. (Chemical Entities of Biological Interest Ontology, CHEBI_2979)
Set type: biological term
Association: gene-biological term associations from literature-supported statements describing functions of genes
Measurement: association by literature curation

Genes (12):
MMP9, MAPK3, MAPK1, MMP2, H2AX, STAT3, PTTG1, AKT1, VIP, HSPA4, BCL2L1, IL6
